Organism: Homo sapiens
Source: miEAA, miRPathDB Reactome mature

microRNAs (5):
hsa-miR-6508-5p, hsa-miR-550a-3p, hsa-miR-200c-5p, hsa-miR-8067, hsa-miR-1180-3p

microRNA set: HIV Transcription Initiation
